chemical compound accumulation: absent (ubiquinones)
Saccharomyces cerevisiae S288C, Saccharomyces Genome Database phenotype annotations

Parent terms: is a chemical compound accumulation: absent

Genes whose perturbation gives this phenotype (1):
- COQ8 (protein kinase COQ8): reduction of function, classical genetics PMID:18319072; null, classical genetics, complete loss of coenzyme Q (ubiquinone) and accumulation of its early mitochondrial precursor, poly PMID:34362905
